# fructose 1,6-bisphosphate metabolic process

Organism: Candida dubliniensis CD36
Source: Gene Ontology annotations
Aspect: biological process
Evidence codes: IEA electronic annotation

The chemical reactions and pathways involving fructose 1,6-bisphosphate, also known as FBP. The D enantiomer is a metabolic intermediate in glycolysis and gluconeogenesis.

Genes annotated directly (1):
- PFK2 (6-phosphofructokinase subunit beta): acts upstream of or within, IEA

Identifier: GO:0030388
Synonyms: fructose 1,6-bisphosphate metabolism
Parent terms: is a organophosphate metabolic process; is a carbohydrate derivative metabolic process
